Organism: Homo sapiens
Source: Harmonizome dataset GO Biological Process Annotations 2015
Set type: biological process

Genes (45):
SLC39A5, ZEB2, FABP7, NEUROD4, RRM1, MELK, LHX5, TRNP1, SHH, FZD3, PSMG1, FRS2, ZNF503, ARTN, WNT7A, IFT20, DBN1, ASCL1, PAFAH1B1, SIX3, C5AR1, ARX, DISC1, DAGLA, ORC3,
KIF14, HHIP, FZD6, RORA, NDE1, EMX2, RACGAP1, WNT3A, EML1, ACSL6, CXCR4, PCNT, ID4, FGF8, EPHB1, GBX2, PLXNB2, DAGLB, FZD9, GLI3

Gene list: neural precursor cell proliferation
The multiplication or reproduction of neural precursor cells, resulting in the expansion of a cell population. A neural precursor cell is either a nervous system stem cell or a nervous system progenitor cell. (Gene Ontology, GO_0061351)
Link: http://amigo.geneontology.org/amigo/term/GO:0061351
